GO term: glycerol-3-phosphate metabolic process
Species: Danio rerio
Database: Gene Ontology annotations
Description: The chemical reactions and pathways involving glycerol-3-phosphate, a phosphoric monoester of glycerol.
Identifier: GO:0006072
Synonyms: glycerol-3-phosphate metabolism
Parent terms: is a alditol phosphate metabolic process
Child terms with annotated genes: glycerol-3-phosphate biosynthetic process (2); glycerol-3-phosphate catabolic process (1)
Aspect: biological process
Evidence codes: IEA electronic annotation

Genes annotated directly (3):
- gpd1l (glycerol-3-phosphate dehydrogenase 1 like): involved in, IEA
- gpd2 (glycerol-3-phosphate dehydrogenase 2 (mitochondrial)): involved in, IEA
- zgc:172295 (zgc:172295): involved in, IEA

Further genes annotated to more specific terms (2):
- gk5 (glycerol kinase 5)
- slc25a35 (solute carrier family 25 member 35)
